Relations of Homo sapiens ERVK13-1 in curated interaction databases, through Pathway Commons

ERVK13-1 interacts with H2BC21 (IntAct/BioGRID) [PMID 30021884]; RECQL4 (BioGRID) [PMID 29229926]; UBC (BioGRID) [PMID 23314748].